Adipose-L1-Pericyte
Homo sapiens, Enrichr library Azimuth 2023

Set type: marker genes of a cell type
Resource: https://azimuth.hubmapconsortium.org/

Genes (9):
DLC1 EBF2 KCNAB1 MYO1B POSTN RGS5 RGS6 STEAP4 THSD7B
